Organism: Homo sapiens
Source: miEAA, miRWalk Organs mature

microRNAs (42):
hsa-let-7a-5p, hsa-miR-101-3p, hsa-miR-106a-5p, hsa-miR-106b-5p, hsa-miR-107, hsa-miR-122-5p, hsa-miR-125b-5p, hsa-miR-126-3p, hsa-miR-126-5p, hsa-miR-1296-5p, hsa-miR-138-5p, hsa-miR-141-3p, hsa-miR-143-3p, hsa-miR-145-5p, hsa-miR-146a-5p, hsa-miR-16-5p, hsa-miR-17-3p, hsa-miR-17-5p, hsa-miR-182-5p, hsa-miR-185-5p, hsa-miR-199b-5p, hsa-miR-200c-3p, hsa-miR-205-5p, hsa-miR-20a-5p, hsa-miR-21-5p,
hsa-miR-211-5p, hsa-miR-217-5p, hsa-miR-221-3p, hsa-miR-224-5p, hsa-miR-26a-5p, hsa-miR-27a-3p, hsa-miR-29b-3p, hsa-miR-32-5p, hsa-miR-330-3p, hsa-miR-331-3p, hsa-miR-34a-5p, hsa-miR-377-3p, hsa-miR-449a, hsa-miR-521, hsa-miR-616-3p, hsa-miR-616-5p, hsa-miR-96-5p

microRNA set: Prostate
